mitotic DNA replication
Aspergillus nidulans FGSC A4, Gene Ontology annotations

Any nuclear DNA replication that is involved in a mitotic cell cycle.

Identifier: GO:1902969
Synonyms: DNA replication involved in S phase involved in mitotic cell cycle; DNA replication involved in S-phase involved in mitotic cell cycle; mitotic cell cycle DNA replication; mitotic nuclear cell cycle DNA replication
Parent terms: is a nuclear DNA replication; is a mitotic cell cycle process
Child terms with annotated genes: mitotic DNA replication initiation (6); mitotic DNA replication preinitiation complex assembly (3); DNA strand elongation involved in mitotic DNA replication (6); Okazaki fragment processing involved in mitotic DNA replication (2); mitotic DNA replication maintenance of fidelity (2)
Aspect: biological process
Evidence codes: IBA biological aspect of ancestor; IEA electronic annotation

Genes annotated directly (1):
- ANIA_00228 (MCM DNA helicase complex subunit MCM6): involved in, IBA; IEA

Further genes annotated to more specific terms (18):
psf1 ANIA_00872 ANIA_06303 ANIA_01221 ANIA_07325 ANIA_03619 ANIA_06517 ANIA_03450 ANIA_02491 ANIA_10755 ANIA_06069 ANIA_10497 ANIA_10635 sld2 ANIA_01237 ANIA_06300 ANIA_02969 ANIA_06070
